Organism: Homo sapiens
Source: TransmiR v3, ChIP-seq

Level 1: binding at a predicted promoter (65):
hsa-mir-10396b, hsa-mir-10401, hsa-mir-12114, hsa-mir-12118, hsa-mir-12128, hsa-mir-12136, hsa-mir-181c, hsa-mir-181d, hsa-mir-1914, hsa-mir-3122, hsa-mir-3126, hsa-mir-3128, hsa-mir-3132, hsa-mir-3157, hsa-mir-3190, hsa-mir-3198-1, hsa-mir-3200, hsa-mir-330, hsa-mir-3648-1, hsa-mir-3680-1, hsa-mir-3680-2, hsa-mir-371a, hsa-mir-372, hsa-mir-373, hsa-mir-4309,
hsa-mir-4451, hsa-mir-4473, hsa-mir-4474, hsa-mir-4648, hsa-mir-4658, hsa-mir-4703, hsa-mir-4726, hsa-mir-4734, hsa-mir-4750, hsa-mir-4793, hsa-mir-4796, hsa-mir-484, hsa-mir-5087, hsa-mir-5093, hsa-mir-5187, hsa-mir-5188, hsa-mir-544b, hsa-mir-548v, hsa-mir-568, hsa-mir-603, hsa-mir-6077, hsa-mir-616, hsa-mir-621, hsa-mir-647, hsa-mir-6506,
hsa-mir-6513, hsa-mir-6724-1, hsa-mir-6724-2, hsa-mir-6724-3, hsa-mir-6724-4, hsa-mir-6753, hsa-mir-6762, hsa-mir-6775, hsa-mir-6791, hsa-mir-6862-2, hsa-mir-6886, hsa-mir-7-3, hsa-mir-7978, hsa-mir-8085, hsa-mir-8089

Level 2: binding at a promoter supported by high-throughput data (12):
- hsa-mir-21
- hsa-mir-3160-1
- hsa-mir-4448
- hsa-mir-4485
- hsa-mir-4506
- hsa-mir-4779
- hsa-mir-612
- hsa-mir-6802
- hsa-mir-6803
- hsa-mir-6804
- hsa-mir-6809
- hsa-mir-762

Transcription factor: THRB (thyroid hormone receptor beta)
